Relations of Homo sapiens UBE2U in MSigDB transcription factor motif sets, through Pathway Commons

UBE2U has its expression controlled by GATA1; HNF1A; LEF1; MIF; RFX1.